# mmu-miR-34c-3p

Organism: Mus musculus
Source: RegNetwork

Targets (20):
- Myt1l (myelin transcription factor 1-like)
- Eif4e (eukaryotic translation initiation factor 4E)
- Mecp2 (methyl CpG binding protein 2)
- Clvs2 (clavesin 2)
- Fkbp1a (FK506 binding protein 1a)
- Naa15 (N(alpha)-acetyltransferase 15, NatA auxiliary subunit)
- U2af1 (U2 small nuclear ribonucleoprotein auxiliary factor (U2AF) 1)
- Msi2 (musashi RNA-binding protein 2)
- Marcksl1 (MARCKS-like 1)
- Lamp5 (lysosomal-associated membrane protein family, member 5)
- Cask (calcium/calmodulin dependent serine protein kinase)
- Runx1t1 (RUNX1 translocation partner 1)
- Chm (CHM Rab escort protein)
- Serpinf2 (serine (or cysteine) peptidase inhibitor, clade F, member 2)
- BC048403
- Strn3 (striatin, calmodulin binding protein 3)
- Scrib (scribbled planar cell polarity)
- Dnaja1 (DnaJ heat shock protein family (Hsp40) member A1)
- Prkar2b (protein kinase, cAMP dependent regulatory, type II beta)
- Grm3 (glutamate receptor, metabotropic 3)
